manganese ion homeostasis
Gallus gallus, Gene Ontology annotations

Any process involved in the maintenance of an internal steady state of manganese ions within an organism or cell.

Identifier: GO:0055071
Parent terms: is a monoatomic cation homeostasis; is a inorganic ion homeostasis
Child terms with annotated genes: intracellular manganese ion homeostasis (4)
Aspect: biological process
Evidence codes: IEA electronic annotation

Genes annotated directly (1):
- SLC30A10 (solute carrier family 30 member 10): involved in, IEA

Further genes annotated to more specific terms (3):
SLC11A1, SLC11A2, SLC39A8
